# WAY-331855

Organism: Homo sapiens
Source: Probes & Drugs

Targets (4):
- FFP: biochemical pActivity 4.1
- GLA (galactosidase alpha): biochemical pActivity 4.95
- LEF: biochemical pActivity 5.0
- RORC (RAR related orphan receptor C): biochemical pActivity 4.6
